autosomal recessive isolated ectopia lentis 2
Xenopus laevis, Alliance of Genome Resources disease annotations

An isolated ectopia lentis that has material basis in homozygous or compound heterozygous mutation in the ADAMTSL4 gene on chromosome 1q21.

Identifier: DOID:0111149
Synonyms: ECTOL2; Isolated Ectopia Lentis, Autosomal Recessive
Parent terms: is a autosomal recessive disease; is a isolated ectopia lentis
Evidence codes: IEA electronic annotation

Associated genes (2):
- adamtsl4.S (ADAMTS like 4 S homeolog): implicated via orthology, IEA based on ADAMTSL4 (Hsa)
- adamtsl4.L (ADAMTS like 4 L homeolog): implicated via orthology, IEA based on ADAMTSL4 (Hsa)
